anterior/posterior axis specification
Gallus gallus, Gene Ontology annotations

The establishment, maintenance and elaboration of the anterior/posterior axis. The anterior-posterior axis is defined by a line that runs from the head or mouth of an organism to the tail or opposite end of the organism.

Identifier: GO:0009948
Parent terms: is a axis specification; part of anterior/posterior pattern specification
Child terms with annotated genes: oocyte anterior/posterior axis specification (6); anterior/posterior axis specification, embryo (8); polarity specification of anterior/posterior axis (2); somite rostral/caudal axis specification (3); primitive streak formation (4)
Aspect: biological process
Evidence codes: IBA biological aspect of ancestor; IEA electronic annotation; ISS sequence or structural similarity

Genes annotated directly (3):
- LDB1 (LIM domain binding 1): involved in, ISS
- LHX1 (LIM homeobox 1): involved in, ISS
- WLS (wntless Wnt ligand secretion mediator): involved in, IEA

Genes annotated directly: involved in, IBA (6):
- CDX1 (caudal type homeobox 1)
- CDX2 (caudal type homeobox 2)
- CDX4A (caudal type homeobox 4A)
- CER1 (cerberus 1, DAN family BMP antagonist)
- KRIT1 (KRIT1, ankyrin repeat containing)
- LEFTY1 (left-right determination factor 1)

Further genes annotated to more specific terms (16):
- HAND2 (heart and neural crest derivatives expressed 2)
- LOC121107539 (tudor and KH domain containing)
- MESP1 (mesoderm posterior bHLH transcription factor 1)
- MESP2 (mesoderm posterior bHLH transcription factor 2)
- PLD6 (phospholipase D family member 6)
- PRICKLE1 (prickle planar cell polarity protein 1)
- RIPPLY2 (ripply transcriptional repressor 2)
- SHH (sonic hedgehog)
- TASOR (transcription activation suppressor)
- TBX3 (T-box transcription factor 3)
- TDRD1 (tudor domain containing 1)
- TDRD5 (tudor domain containing 5)
- TDRD7 (tudor domain containing 7)
- TDRKH (tudor and KH domain containing)
- TSKU (tsukushi, small leucine rich proteoglycan)
- ZIC3 (Zic family member 3)
